positive regulation of intracellular protein transport (GO:0090316)
Caenorhabditis elegans, WormEnrichr library GO Biological Process 2018

Set type: genes annotated to a Gene Ontology biological process

Genes (10):
arf-6, bbs-8, che-11, cnt-1, glo-2, sar-1, sec-16A.1, sec-16A.2, snpn-1, unc-104
